Organism: Homo sapiens
Source: Enrichr library Elsevier Pathway Collection
Set type: genes taking part in a curated pathway
Resource: http://www.transgene.ru/disease-pathways/

Genes (106):
- ACE (angiotensin I converting enzyme)
- ADIPOQ (adiponectin, C1Q and collagen domain containing)
- ADIPOR1 (adiponectin receptor 1)
- ADIPOR2 (adiponectin receptor 2)
- AGRP (agouti related neuropeptide)
- AGT (angiotensinogen)
- AGTR1 (angiotensin II receptor type 1)
- AKT1 (AKT serine/threonine kinase 1)
- APOE (apolipoprotein E)
- APP (amyloid beta precursor protein)
- AR (androgen receptor)
- BDNF (brain derived neurotrophic factor)
- CARTPT (CART prepropeptide)
- CAV1 (caveolin 1)
- CCK (cholecystokinin)
- CCL2 (C-C motif chemokine ligand 2)
- CCL5 (C-C motif chemokine ligand 5)
- CD44 (CD44 molecule (IN blood group))
- CDKN1A (cyclin dependent kinase inhibitor 1A)
- CEBPA (CCAAT enhancer binding protein alpha)
- CREB1 (cAMP responsive element binding protein 1)
- CRH (corticotropin releasing hormone)
- CRP (C-reactive protein)
- CXCL8 (C-X-C motif chemokine ligand 8)
- CYP19A1 (cytochrome P450 family 19 subfamily A member 1)
- EDN1 (endothelin 1)
- EGF (epidermal growth factor)
- EP300 (EP300 lysine acetyltransferase)
- EPO (erythropoietin)
- ESR1 (estrogen receptor 1)
- F3 (coagulation factor III, tissue factor)
- FAS (Fas cell surface death receptor)
- GCG (glucagon)
- GCGR (glucagon receptor)
- GH1 (growth hormone 1)
- GHRL (ghrelin and obestatin prepropeptide)
- GHSR (growth hormone secretagogue receptor)
- GNRH1 (gonadotropin releasing hormone 1)
- GSK3B (glycogen synthase kinase 3 beta)
- GUCY2C (guanylate cyclase 2C)
- HGF (hepatocyte growth factor)
- HIF1A (hypoxia inducible factor 1 subunit alpha)
- HMGB1 (high mobility group box 1)
- HMOX1 (heme oxygenase 1)
- IGF1 (insulin like growth factor 1)
- IGF1R (insulin like growth factor 1 receptor)
- IL10 (interleukin 10)
- IL17A (interleukin 17A)
- IL18 (interleukin 18)
- IL1A (interleukin 1 alpha)
- IL1B (interleukin 1 beta)
- IL1RN (interleukin 1 receptor antagonist)
- IL4 (interleukin 4)
- IL6 (interleukin 6)
- INS (insulin)
- INSR (insulin receptor)
- IRS1 (insulin receptor substrate 1)
- IRS2 (insulin receptor substrate 2)
- LEP (leptin)
- LEPR (leptin receptor)
- MAPK1 (mitogen-activated protein kinase 1)
- MAPK3 (mitogen-activated protein kinase 3)
- MAPK8 (mitogen-activated protein kinase 8)
- MTOR (mechanistic target of rapamycin kinase)
- MYC (MYC proto-oncogene, bHLH transcription factor)
- NAMPT (nicotinamide phosphoribosyltransferase)
- NFE2L2 (NFE2 like bZIP transcription factor 2)
- NOS1 (nitric oxide synthase 1)
- NOS2 (nitric oxide synthase 2)
- NOTCH1 (notch receptor 1)
- NPY (neuropeptide Y)
- NR3C1 (nuclear receptor subfamily 3 group C member 1)
- OXT (oxytocin/neurophysin I prepropeptide)
- PARP1 (poly(ADP-ribose) polymerase 1)
- POMC (proopiomelanocortin)
- PPARA (peroxisome proliferator activated receptor alpha)
- PPARG (peroxisome proliferator activated receptor gamma)
- PPY (pancreatic polypeptide)
- PRKCD (protein kinase C delta)
- PRL (prolactin)
- PTEN (phosphatase and tensin homolog)
- PTGS2 (prostaglandin-endoperoxide synthase 2)
- PTH (parathyroid hormone)
- PTPN1 (protein tyrosine phosphatase non-receptor type 1)
- PYY (peptide YY)
- RB1 (RB transcriptional corepressor 1)
- RBP4 (retinol binding protein 4)
- RETN (resistin)
- SERPINE1 (serpin family E member 1)
- SFRP5 (secreted frizzled related protein 5)
- SIRT1 (sirtuin 1)
- SMAD3 (SMAD family member 3)
- SOCS3 (suppressor of cytokine signaling 3)
- SPP1 (secreted phosphoprotein 1)
- SRC (SRC proto-oncogene, non-receptor tyrosine kinase)
- SREBF1 (sterol regulatory element binding transcription factor 1)
- STAT3 (signal transducer and activator of transcription 3)
- TAC1 (tachykinin precursor 1)
- TGFB1 (transforming growth factor beta 1)
- TLR2 (toll like receptor 2)
- TLR4 (toll like receptor 4)
- TNF (tumor necrosis factor)
- TNFRSF1A (TNF receptor superfamily member 1A)
- TP53 (tumor protein p53)
- VDR (vitamin D receptor)
- VEGFA (vascular endothelial growth factor A)

Gene set: Proteins Involved in Obesity
